# ZNF843 (zinc finger protein 843)

Organism: Homo sapiens
Source: ChEA3 tissue library, muscle
Content: genes co-expressed with the factor in samples of this tissue

Co-expressed genes (300):
TTC7B, TCF23, PXMP4, RP11-231P20.2, SLC52A1, UPB1, CATSPERG, SLC35E3, TMEM192, ZNF383, ZNF527, DHODH, BCAS3, C15orf40, HINFP, ZNF793, RP1L1, P2RX5-TAX1BP3, RPS6KA5, RP11-111M22.2, ZBTB25, ZNF554, CCL22, ZNF774, ZNF835,
OPA3, YWHAQP5, MTO1, NCMAP, HCAR1, GABPB2, CLN3, ACTR3B, CHST12, ZC3H12D, MSANTD1, XPNPEP3, DRC8, TRIM73, ZNF445, SPN, HYKK, FUT1, OR7D2, GPLD1, MED9, SH2D3A, GOLGA8R, FBXO48, CA5A,
ABCC9, TAF8, RASEF, PPP5D1P, RP11-307A17.2, RP11-169L17.3, GADL1, PSMG4, ACSL6, SFXN5, SLC5A5, ZNF713, CTD-2206N4.4, AKR1B15, SLC14A2, ZNF546, MYO15A, SSTR2, TMEM236, WDR31, KIR3DX1, PLEKHD1, IKZF3, FAM221A, RP1-76C18.1,
L2HGDH, RP11-58E21.1, GRM6, MCF2L2, ACSF3, IDO2, LRRTM4, MAPKAPK5, LPO, INO80C, SLC25A45, GFI1B, SLC27A5, CAPS, CA6, CYB5R5, MACROD2, ZNF70, CEACAM22P, PEX26, ABHD1, METTL21A, RP11-455G16.1, ZNF429, LRRC57,
UBXN2A, TCEANC2, ANKUB1, ZNF506, SLC26A8, KIF6, C2orf81, ACBD7, MROH7, PROM2, ATP9B, RP11-551L14.4, ZBTB8B, FAM47E, ZNF26, TMEM182, RIC3, METTL2B, AP4S1, SPIB, FAM228B, RPS6KL1, CYP3A5, RNFT2, RP11-809N15.3,
ZNF169, BCL2L14, PNLIPRP1, NIBAN3, RP11-10O17.1, COL28A1, NOPCHAP1, FGF13, RP11-386I23.1, BORCS8, RPAP2, C4BPB, RNF125, TSLIG3C, CASP10, PINLYP, CYP1A2, OLA1P3, AC008072.1, AL354828.1, CCDC125, NPFFR1, ACOT11, CTD-2554C21.2, EFCAB3,
RP11-74M13.4, SPP2, RASGRP3, RP11-536C10.3, PLPP2, CATSPER2, KLHL6, MTCO1P25, ZNF7, ATP1A4, PDE6A, FRK, CCDC30, ASPA, MTPAP, MLANA, IL12RB1, SLC19A4P, MRPS5, CYP4F8, HAP1, SLFN12L, PARP15, TPH2, RDH16,
ZNF844, ZNF385C, NANOG, SMYD4, DLEU1, C12orf60, CAPS2, NR1I3, KIAA1328, SLC37A2, MARVELD3, SIGLEC8, WDR93, NFX1, DMAC2L, AC110926.4, DPY19L2P2, HECW1, ADAMTSL3, ZNF431, PGPEP1, ERVW-1, SPRYD4, LAIR1, KLF8,
FSIP2, ORC4, C4orf36, GSTO2, GLB1L3, FAM241A, TMEM116, ZNF471, WDPCP, KCNB1, HLA-DQA1, TOGARAM2, MOBP, CTCFL, AL023806.1, STK33, LDLRAD1, AC073065.3, AC136289.1, NWD1, ZNF891, ZNF493, LAT2, RILPL2, ZNF674,
CMSS1, FAM227A, KCTD19, LINC02210, KPNA5, COX18, FGD5P1, WDR97, WNT9B, ANXA13, C12orf76, RP11-286N22.8, AL354822.1, TFAP4, ZSCAN30, KLRD1, ADGRF1, TMEM212, IARS2P1, ZNF670-ZNF695, ZNF101, PGM5P2, RP11-624J6.2, RP11-9J18.1, CTD-3006G17.2,
ZNF19, GPR155, ETFBKMT, TMC2, UNC80, RP11-47I22.4, FYB2, CICP27, LRCH3, SHPRH, CCDC198, RP11-805L22.2, SAG, TSPAN10, WHAMMP2, LYPD5, ZNF280D, MEIOC, KYNU, MTFMT, TMEM213, RP11-1016B18.1, NQO2, SULT1B1, NEDD4,
ACSM2B, BX004987.1, FRRS1L, RBM28, SCAND2P, RP11-44F14.1, RP11-568K15.1, CIITA, SRGAP3, OLA1P2, TPD52L1, FOXL2NB, ASTN2, PAAF1, STARD8, GALR1, KIAA2012, IL10, THAP6, MTND4P30, RP5-1000K24.2, LRRC74B, RP11-15G8.1, C2orf92, ZKSCAN3
